Organism: Mus musculus
Source: miEAA, miRTarBase mature

microRNAs (1):
mmu-miR-297a-5p

microRNA set: Tmem19
